Relations of Homo sapiens ADGRB2 in MSigDB transcription factor motif sets, through Pathway Commons

ADGRB2 has its expression controlled by EBF2; FOXA1; GATA4; HNF1A; HNF4A; LEF1; MAZ; MYC; MYCN; MYOD1; NKX2-1; PAX4; RELA; RUNX2; SP3; TCF3; TFAP4; TFDP1.